GO term: positive regulation of reproductive process
Species: Sus scrofa
Database: Gene Ontology annotations
Description: Any process that activates or increases the frequency, rate or extent of reproductive process.
Identifier: GO:2000243
Parent terms: is a positive regulation of biological process; is a regulation of reproductive process
Regulates: positively regulates reproductive process
Child terms with annotated genes: positive regulation of meiotic cell cycle (14); positive regulation of ovulation (2); positive regulation of oocyte maturation (2); positive regulation of trophoblast cell migration (4); positive regulation of flagellated sperm motility (10); positive regulation of sperm capacitation (4); positive regulation of meiotic chromosome separation (1); positive regulation of fertilization (3); positive regulation of gonad development (5); positive regulation of acrosome reaction (7); positive regulation of acrosomal vesicle exocytosis (2); positive regulation of antral ovarian follicle growth (1)
Aspect: biological process
Evidence codes: IEA electronic annotation

Genes annotated directly (3):
- F1SRS1: involved in, IEA
- PRSS58 (serine protease 58): involved in, IEA
- PRSS37 (serine protease 37): involved in, IEA

Further genes annotated to more specific terms (46):
- ELSPBP1 (epididymal sperm binding protein 1)
- DHX37 (DEAH-box helicase 37)
- PRKAR2A (protein kinase cAMP-dependent type II regulatory subunit alpha)
- CFAP69 (cilia and flagella associated protein 69)
- MEIOC (meiosis specific with coiled-coil domain)
- CDK2 (cyclin dependent kinase 2)
- GLRA1 (glycine receptor alpha 1)
- BSP1 (binder of sperm 1)
- STRA8 (stimulated by retinoic acid 8)
- RLN2 (relaxin 2)
- SIRT2 (sirtuin 2)
- SOX9 (SRY-box transcription factor 9)
- IQCF1 (IQ motif containing F1)
- VEGFA (vascular endothelial growth factor A)
- TACR1 (tachykinin receptor 1)
- BNC1 (basonuclin zinc finger protein 1)
- ZP3 (zona pellucida glycoprotein 3)
- RNASE10 (ribonuclease A family member 10 (inactive))
- CDC25C (cell division cycle 25C)
- HYAL3 (hyaluronidase 3)
- CDC20 (cell division cycle 20)
- CDC25A (cell division cycle 25A)
- PRDM14 (PR/SET domain 14)
- BSPH1 (binder of sperm protein homolog 1)
- TACR2 (tachykinin receptor 2)
- DEFB4A (defensin, beta 1)
- ZFPM2 (zinc finger protein, FOG family member 2)
- ZP4 (zona pellucida glycoprotein 4)
- NPR2 (natriuretic peptide receptor 2)
- CCR6 (C-C motif chemokine receptor 6)
- SYDE1 (synapse defective Rho GTPase homolog 1)
- INHBA (inhibin subunit beta A)
- WT1 (WT1 transcription factor)
- TACR3 (tachykinin receptor 3)
- MAPK15 (mitogen-activated protein kinase 15)
- AURKA (aurora kinase A)
- NR5A1 (nuclear receptor subfamily 5 group A member 1)
- RAD51AP1 (RAD51 associated protein 1)
- INHBB (inhibin subunit beta B)
- ZNF605 (zinc finger protein 605)
- SMURF2 (SMAD specific E3 ubiquitin protein ligase 2)
- CACNA1H (calcium voltage-gated channel subunit alpha1 H)
- MASTL (microtubule associated serine/threonine kinase like)
- LHFPL2 (LHFPL tetraspan subfamily member 2)
- ACVR1B (activin A receptor type 1B)
- ADAM7 (ADAM metallopeptidase domain 7)
